GO0022612 gland morphogenesis
Mus musculus, miEAA, miRWalk GO mature

microRNAs (14):
mmu-miR-34c-5p, mmu-miR-340-5p, mmu-miR-15a-5p, mmu-miR-497a-5p, mmu-miR-181a-5p, mmu-miR-758-3p, mmu-miR-30e-5p, mmu-miR-503-5p, mmu-miR-449a-5p, mmu-miR-34a-5p, mmu-miR-195a-5p, mmu-miR-181a-1-3p, mmu-miR-16-5p, mmu-miR-210-3p
